Gene list: ZNF799 human tf ARCHS4 coexpression
Species: Homo sapiens
Database: Enrichr library ARCHS4 TFs Coexp
Set type: genes whose expression correlates most with the named gene across public RNA-seq samples
Resource: http://amp.pharm.mssm.edu/archs4

Genes (299):
RP11-386I23.1, EIF4E, RP11-674I16.1, DYNC2LI1, DCLRE1C, ZFP90, ADGRG2, RP5-1000K24.2, KRT223P, XX-CR54.1, FBXO36, ITM2A, CEP162, CEP41, JKAMP, CATSPER2, CEP78, POU5F2, ESCO2, FBXO27, IFT22, RGS17, RP11-723O4.3, NF1P9, ATP8B3,
IZUMO2, SCGB2A2, RP11-809N15.3, NBPF11, CATSPERB, RP11-722G7.1, SEPTIN7, VN1R76P, ZBTB8B, NANOGP2, AMD1P4, CFAP92, WDR19, ZNF681, KRT8P43, ABRAXAS1, LCLAT1, AC004076.7, MDM4, NLRP14, GALR1, KCNV1, RP11-646I6.3, TSPYL1, SENP8,
RP11-76E16.2, GPBP1, ZNF585A, TMEM170A, C2orf81, DCDC1, SACK1F, KCNC4, AP006285.2, HMGB1P8, ZNF677, HINFP, IQCB1, TSPAN6, RP11-286N22.8, PARP11, AC007256.5, WNT9B, SULT1C4, ZNF195, MORF4L1, GSTO2, ZNF292, RP11-74M13.4, CFAP97D1,
RP11-18B3.2, SCGB2A1, RP11-365D9.1, PCDHA10, EFCAB6, CLCC1, TOX3, CEP170P1, HAP1, LYRM2, MUCL1, NPFFR1, ZNF518B, LRP2BP, RP11-307A17.2, CHMP2B, SMU1, OLA1P3, SPATA6L, DRC8, ZNF714, TMEM236, CCDC27, MORN2, PPIL3,
ZC3H12B, GNA14, MARCKS, BNIP3P24, SPC25, ZNF544, NXNL2, ZKSCAN3, XKR9, RP11-5A11.2, REC114, SNCAIP, BRIP1, ZNF37A, SLX4IP, PIGP, NPAP1, ZNF8, PXMP4, CCDC38, TPRXL, UQCRHL, IFT81, RFTN2, ZNF791,
PDZD7, BAZ2B, SMAD2, ZNF726, RP11-576C12.1, RP11-345I18.4, SLC29A4, NANOS1, ZNF141, RP11-777B9.4, LGSN, UBE4A, LRRC36, N4BP2L2, MMS22L, SLC35F1, ZNF684, STRN3, ZNF397, SLC25A6P3, PPP1CB, PIAS1, SRGAP2C, ZNF774, CCDC150,
SPINK8, MRLN, HCAR1, ZNF891, RAB33B, RP11-435I10.4, ZNF436, ASB18, SUMO2P14, WDR97, DPYSL2, PPP1R7, GDAP2, ZGRF1, CLN5, SEC22A, GYG2P1, ZNF826P, EFCAB3, CSTF1, ZNF829, MTPAP, DMRTC2, LNPK, TNRC6B,
FAM76A, CTD-2331H12.8, SNRPGP10, NLRP8, GPR82, ZNF835, RP11-235E17.2, ALG11, C4orf36, ZBTB37, CTD-2554C21.2, PSMB3, TMEM116, RP11-1264N5.1, SANBR, ZNF22, USP9YP14, MRPL42, THOC2, SRSF6, LDHAL6CP, CTD-2331H12.5, C2orf92, ANAPC13, CNOT9,
C6orf141, ZNF562, RP11-1016B18.1, ASB3, SYCP3, RP11-75A9.3, LCORL, ZNF260, RP1-274L7.4, STXBP4, ZNF568, ETNK1, NPHP3, ZNF84, ABI2, F2RL3, ZNF347, IFT88, LINC03042, TMED4, ANKRD20A3P, TMEM209, YWHAEP7, HFM1, ZNF708,
ZNF518A, ZUP1, ZNF493, CCDC66, PRXL2C, B3GALT1, ZNF254, FBXO43, CATSPERG, ZNF382, PDS5B, AP006285.1, TLK1, ANKS1B, OR4F13P, TBCK, AC008746.5, MEIOC, SRARP, EFHC1, DPH6, PIGFP2, THAP6, CALM2, RPL9P29,
STARD6, RP1-76C18.1, MDS2, USP2, RP11-203I16.7, CFAP69, SHE, DELEC1, RP3-449O17.1, WDR41, AC006355.3, TOR1AIP2, CXXC4, VMA21, THAP5, CHD9, RGPD5, HAUS3, ZNF793, MOB1B, REV3L, SRP14, SNTG1, C2CD4B, CCDC30,
NEK1, REL, PACRGL, C1orf167, NSUN6, EXOSC6, CSNK1A1, C6orf62, NPAT, SUGT1, ZNF969P, RP11-367O10.1, PAX6, SPICE1, ZNF573, HMGCLL1, SLC22A25, ABCA1, ACTL6A, TPTE2P2, ADGRD2, IFT38, CYP21A1P, ELP4
